hip
Mus musculus, Alliance of Genome Resources curated wild-type expression

Identifier: EMAPA:17490
Parent terms: part of hindlimb
Child terms with annotated genes: hip mesenchyme (24); hip joint (4); hip connective tissue (1)
Aspect: anatomical structure

Genes expressed here (53):
- Extl1 (exostosin-like glycosyltransferase 1): (TS24, RNA in situ) PMID:10878610
- Lef1 (lymphoid enhancer binding factor 1): (TS22, RNA in situ) PMID:8223271
- Matn4 (matrilin 4): (TS22, immunohistochemistry) PMID:11279097
- Rab11fip4 (RAB11 family interacting protein 4 (class II)): (TS23, RNA in situ) PMID:21267068
- Gprin1 (G protein-regulated inducer of neurite outgrowth 1): (TS23, RNA in situ) PMID:21267068
- Mmp13 (matrix metallopeptidase 13): (TS24, RNA in situ) PMID:7669731
- Gdf10 (growth differentiation factor 10): (TS23, RNA in situ) PMID:21267068
- Ceacam1 (CEA cell adhesion molecule 1): (TS26, RNA in situ) PMID:2133556; (TS23, RNA in situ) PMID:2133556
- Hoxa11 (homeobox A11): (TS23, RNA in situ) PMID:34010606
- Il17rc (interleukin 17 receptor C): (TS23, RNA in situ) PMID:21267068
- Ifi205 (interferon activated gene 205): (TS23, RNA in situ) PMID:21267068
- Sdc4 (syndecan 4): (TS23, RNA in situ) PMID:21267068
- Vtn (vitronectin): (TS23, RNA in situ) PMID:21267068
- Deaf1 (DEAF1, transcription factor): (TS23, RNA in situ) PMID:21267068
- Nxpe2 (neurexophilin and PC-esterase domain family, member 2): (TS23, RNA in situ) PMID:21267068
- Creb3l1 (cAMP responsive element binding protein 3-like 1): (TS23, RNA in situ) PMID:21267068
- Hck (Hck proto-oncogene, Src family tyrosine kinase): (TS23, RNA in situ) PMID:21267068
- Ccl27a (C-C motif chemokine ligand 27A): (TS23, RNA in situ) PMID:21267068
- Cd40lg (CD40 ligand): (TS23, RNA in situ) PMID:21267068
- Stk32b (serine/threonine kinase 32B): (TS23, RNA in situ) PMID:21267068
- Pdgfc (platelet-derived growth factor, C polypeptide): (TS22, RNA in situ) PMID:10960785
- Ext2 (exostosin glycosyltransferase 2): (TS24, RNA in situ) PMID:10878610
- Ccl27al (C-C motif chemokine ligand 27A like): (TS23, RNA in situ) PMID:21267068
- Ramp1 (receptor (calcitonin) activity modifying protein 1): (TS23, RNA in situ) PMID:21267068
- Cd44 (CD44 antigen): (TS23, RNA in situ) PMID:21267068
- Lypd10 (Ly6/PLAUR domain containing 10): (TS23, RNA in situ) PMID:21267068
- Gsc (goosecoid homeobox): (TS20, RNA in situ) PMID:8101169
- Cd70 (CD70 antigen): (TS23, RNA in situ) PMID:21267068
- Bmpr1b (bone morphogenetic protein receptor, type 1B): (TS20, RNA in situ) PMID:7750489
- Msrb3 (methionine sulfoxide reductase B3): (TS23, RNA in situ) PMID:21267068
- Lhx4 (LIM homeobox protein 4): (TS23, RNA in situ) PMID:21267068
- Tnfsf12 (tumor necrosis factor (ligand) superfamily, member 12): (TS23, RNA in situ) PMID:21267068
- Ucma (upper zone of growth plate and cartilage matrix associated): (TS27, immunohistochemistry) PMID:18156182
- Dcx (doublecortin): (TS26, immunohistochemistry) PMID:17897623
- Ets2 (Ets proto-oncogene 2, transcription factor): (TS23, RNA in situ) PMID:21267068
- Suz12 (SUZ12 polycomb repressive complex 2 subunit): (TS23, RNA in situ) PMID:21267068
- Cd36 (CD36 molecule): (TS23, RNA in situ) PMID:21267068
- Ttc16 (tetratricopeptide repeat domain 16): (TS23, RNA in situ) PMID:21267068
- Tnfsf9 (tumor necrosis factor (ligand) superfamily, member 9): (TS23, RNA in situ) PMID:21267068
- Pax1 (paired box 1): (TS22, RNA in situ) PMID:7607069
- Tyrp1 (tyrosinase-related protein 1): (TS23, RNA in situ) PMID:21267068
- Adamtsl5 (ADAMTS-like 5): (TS25, immunohistochemistry) PMID:23010571
- Hs3st1 (heparan sulfate (glucosamine) 3-O-sulfotransferase 1): (TS23, RNA in situ) PMID:21267068
- Zfp932 (zinc finger protein 932): (TS23, RNA in situ) PMID:21267068
- Itga10 (integrin, alpha 10): (TS23, RNA in situ) PMID:21267068
- Slc22a6 (solute carrier family 22 (organic anion transporter), member 6): (TS23, RNA in situ) PMID:21267068
- Rit1 (Ras-like without CAAX 1): (TS23, RNA in situ) PMID:21267068
- Ext1 (exostosin glycosyltransferase 1): (TS24, RNA in situ) PMID:10878610
- Foxl2 (forkhead box L2): (TS22, immunohistochemistry) PMID:26134413
- Ehd4 (EH-domain containing 4): (TS23, RNA in situ) PMID:21267068
- Tmsb15l (thymosin beta 15b like): (TS23, RNA in situ) PMID:21267068
- Spire2 (spire type actin nucleation factor 2): (TS23, RNA in situ) PMID:21267068
- Stmn3 (stathmin-like 3): (TS23, RNA in situ) PMID:21267068

Further genes annotated to more specific terms (25):
Atp6v1b1, Col2a1, Col9a2, Egfr, Eif2s3x, Gdf5, Gli1, Gli2, Hoxa10, Itgb1bp2, Mmp14, Mstn, Ncmap, Nes, Osmr, Pamr1, Pax3, Ptprv, Sall1, Shox2, Smoc1, Sox9, Timp2, Trps1, Wdpcp
